Set: TG(24:1(15Z)/16:1(9Z)/20:5(5Z,8Z,11Z,14Z,17Z))
Species: Homo sapiens
Database: Harmonizome dataset HMDB Metabolites of Enzymes
Link: http://www.hmdb.ca/metabolites/HMDB52057
Set type: metabolite
Association: protein-metabolite associations by manual literature curation
Measurement: association by literature curation

Genes (34):
APOA1, APOA4, APOA5, APOB, APOC3, APOE, CD36, CEL, CES1, CETP, CPT1A, CPT1B, CPT2, DGAT1, DGAT2, LIPA, LIPC, LIPE, LIPF, LIPG, LPL, MGLL, MOGAT1, MOGAT2, MOGAT3,
MTTP, P4HB, PLB1, PNLIP, PNLIPRP1, PNLIPRP2, PNPLA3, PNPLA4, SLC27A1
